Compound: UNII-4I9OVB1G7D
Species: Homo sapiens
Database: DSigDB
Evidence: PubChem bioassay activity

Targets (2):
- MAP4K2 (mitogen-activated protein kinase kinase kinase kinase 2)
- RAD52 (RAD52 DNA repair protein): AC50_uM 10.26 uM
